# AUAUAAC

Organism: Mus musculus
Source: miEAA, miRBase Seed family mature

microRNAs (3):
mmu-miR-344e-3p, mmu-miR-410-3p, mmu-miR-344d-3p
